# mitotic spindle assembly

Organism: Danio rerio
Source: Gene Ontology annotations
Aspect: biological process
Evidence codes: IBA biological aspect of ancestor; IEA electronic annotation; ISS sequence or structural similarity

Mitotic bipolar spindle assembly begins with spindle microtubule nucleation from the separated spindle pole body, includes spindle elongation during prometaphase, and is complete when all kinetochores are stably attached the spindle, and the spindle assembly checkpoint is satisfied.

Genes annotated directly (3):
- bccip (BRCA2 and CDKN1A interacting protein): involved in, ISS
- ccdc61 (coiled-coil domain containing 61): involved in, ISS
- spice1 (spindle and centriole associated protein 1): involved in, IEA; IBA

Genes annotated directly: involved in, IBA (12):
- abraxas1 (abraxas 1, BRCA1 A complex subunit)
- abraxas2 (abraxas 2, BRISC complex subunit)
- arhgef10 (Rho guanine nucleotide exchange factor 10)
- cep192 (centrosomal protein 192)
- clasp2 (cytoplasmic linker associated protein 2)
- kif11 (kinesin family member 11)
- map9 (microtubule-associated protein 9)
- mzt1 (mitotic spindle organizing protein 1)
- tpx2 (TPX2 microtubule nucleation factor)
- wrap73 (WD repeat containing, antisense to TP73)
- znf207a (zinc finger protein 207, a)
- znf207b (zinc finger protein 207, b)

Further genes annotated to more specific terms (3):
aurkb ewsr1a kif23

Identifier: GO:0090307
Synonyms: spindle assembly involved in mitosis
Parent terms: is a mitotic spindle organization; is a spindle assembly; part of mitotic sister chromatid segregation
Child terms with annotated genes: mitotic spindle midzone assembly (3)
